Organism: Sus scrofa
Source: miEAA, miRBase Seed family mature

microRNAs (1):
- ssc-miR-184

microRNA set: GGACGGA
